Gene list: Fetal Development-L2-Stomach-Stromal Cells
Species: Homo sapiens
Database: Enrichr library Azimuth 2023
Set type: marker genes of a cell type
Resource: https://azimuth.hubmapconsortium.org/

Genes (9):
NLGN1, COL1A2, COL1A1, POSTN, EGR1, DCN, COL3A1, ADGRL3, NELL1
